Ilomastat
Homo sapiens, DSigDB

Evidence: Therapeutic Target Database

Inhibitor (9):
- MMP8 (matrix metallopeptidase 8)
- MMP13 (matrix metallopeptidase 13)
- MMP3 (matrix metallopeptidase 3)
- MMP12 (matrix metallopeptidase 12)
- MMP9 (matrix metallopeptidase 9)
- MMP21 (matrix metallopeptidase 21)
- MMP1 (matrix metallopeptidase 1)
- MMP14 (matrix metallopeptidase 14)
- MMP2 (matrix metallopeptidase 2)

Drug s (1):
- MMP3 (matrix metallopeptidase 3)
